Organism: Caenorhabditis elegans
Source: WormEnrichr library Coexpression Predicted GO Biological Process 2018
Set type: genes predicted for the term from their co-expression with genes already linked to it

Genes (63):
- act-2 (Actin-2)
- air-1 (Aurora kinase)
- bath-41 (BTB and MATH domain-containing protein 41)
- bath-42 (BTB and MATH domain-containing protein 42)
- C04B4.2 (EF-hand domain-containing protein)
- cdl-1 (Histone RNA hairpin-binding protein)
- cpna-3 (VWFA domain-containing protein)
- cyb-1 (G2/mitotic-specific cyclin-B1)
- cyb-2.1 (G2/mitotic-specific cyclin-B)
- cyb-2.2 (Cyclin N-terminal domain-containing protein)
- cyy-1 (Cyclin-Y)
- dpff-1 (Zinc finger protein dpff-1)
- dscc-1 (Sister chromatid cohesion protein DCC1)
- dvc-1 (DNA-dependent metalloprotease dvc-1)
- ergo-1 (Piwi domain-containing protein;Piwi-like protein ergo-1)
- fem-3 (Sex-determination protein fem-3)
- fsn-1 (F-box/SPRY domain-containing protein 1)
- fzy-1 (WD repeat-containing protein fzy-1)
- gld-3 (Defective in germ line development protein 3)
- hel-1 (Spliceosome RNA helicase DDX39B homolog)
- inx-22 (Innexin)
- lag-1 (Suppressor of hairless protein homolog)
- lin-53 (putative histone-binding protein lin-53)
- lin-54 (CRC domain-containing protein;Protein lin-54)
- mcm-7 (DNA replication licensing factor MCM7)
- meg-2 (Protein meg-2)
- mei-1 (Meiotic spindle formation protein mei-1)
- mel-26 (Protein maternal effect lethal 26;Protein roadkill)
- mes-4 (Histone-lysine N-methyltransferase mes-4)
- mex-6 (Zinc finger protein mex-6)
- mom-2 (Protein mom-2)
- mrg-1 (Mortality factor related protein 1)
- mvb-12 (Multivesicular body subunit 12A)
- nasp-2 (Tetratricopeptide SHNi-TPR domain-containing protein)
- nfyc-1 (Nuclear transcription factor Y subunit nfyc-1)
- npp-18 (Nucleoporin SEH1)
- npp-19 (Nucleoporin NUP35)
- nyn-2 (Zc3h12a-like Ribonuclease NYN domain-containing protein)
- patr-1 (Protein PAT1 homolog 1)
- pcn-1 (Proliferating cell nuclear antigen)
- pen-2 (Gamma-secretase subunit pen-2)
- pie-1 (Pharynx and intestine in excess protein 1)
- pig-1 (Maternal embryonic leucine zipper kinase)
- pigv-1 (GPI mannosyltransferase pigv-1)
- plk-1 (Serine/threonine-protein kinase plk-1)
- pmlr-1 (FHA domain-containing protein)
- pos-1 (RNA-binding protein pos-1)
- puf-6 (Pumilio domain-containing protein 6)
- rad-51 (DNA repair protein RAD51 homolog)
- ran-1 (GTP-binding nuclear protein ran-1)
- rfc-3 (Replication factor C subunit 3)
- sam-4 (BLOC-1-related complex subunit 5)
- spn-4 (RRM domain-containing protein)
- ssup-72 (RNA polymerase II subunit A C-terminal domain phosphatase ssup-72)
- sur-6 (Serine/threonine-protein phosphatase 2A regulatory subunit sur-6)
- tbg-1 (Tubulin gamma chain)
- tbp-1 (TATA-box-binding protein)
- tdpt-1 (5'-tyrosyl-DNA phosphodiesterase)
- tsp-12 (Tetraspanin-12)
- ubc-9 (SUMO-conjugating enzyme UBC9)
- wdr-5.1 (WD repeat-containing protein wdr-5.1)
- zen-4 (Kinesin-like protein)
- zipt-11 (Zinc transporter ZIP11)

Gene set: positive regulation of proteasomal protein catabolic process (GO:1901800)
